microRNA set: Slc7a8
Species: Mus musculus
Database: miEAA, miRTarBase mature

microRNAs (1):
mmu-miR-136-5p
